Organism: Homo sapiens
Source: DSigDB
Evidence: PubChem bioassay activity

Targets (8):
- EHMT2 (euchromatic histone lysine methyltransferase 2): Potency 7.9433 uM
- GMNN (geminin DNA replication inhibitor): Potency 2.0596 uM
- PRMT1 (protein arginine methyltransferase 1)
- HPGD (15-hydroxyprostaglandin dehydrogenase): Potency 10.0 uM
- AR (androgen receptor): Potency 57.9253 uM
- VDR (vitamin D receptor): Potency 89.1251 uM
- TDP1 (tyrosyl-DNA phosphodiesterase 1): Potency 1.2995 uM; Potency 1.4581 uM; Potency 2.0596 uM; Potency 2.3109 uM
- ERAP1 (endoplasmic reticulum aminopeptidase 1)

Compound: thiotepa
